Curated Gene Ontology annotations of one organism
Evidence codes: IDA direct assay; IMP mutant phenotype

arabitol catabolic process (biological process, GO:0051157)
- Q8KQL2 (D-arabitol-phosphate dehydrogenase): involved in, IMP PMID:12467497

NADH dehydrogenase activity (molecular function, GO:0003954)
- Q8KQL2: enables, IDA PMID:12467497

NADPH dehydrogenase activity (molecular function, GO:0003959)
- Q8KQL2: enables, IDA PMID:12467497

metal ion binding (molecular function, GO:0046872)
- Q8KQL2: enables, IDA PMID:12467497

Organism: Enterococcus avium
